exosome
Homo sapiens, miEAA, RNALocate mature

microRNAs (253):
hsa-let-7a-5p, hsa-let-7b-5p, hsa-let-7c-5p, hsa-let-7d-3p, hsa-let-7d-5p, hsa-let-7e-5p, hsa-let-7f-5p, hsa-let-7g-5p, hsa-let-7i-5p, hsa-miR-100-5p, hsa-miR-101-3p, hsa-miR-103a-3p, hsa-miR-106b-3p, hsa-miR-106b-5p, hsa-miR-10a-3p, hsa-miR-10a-5p, hsa-miR-10b-5p, hsa-miR-122-5p, hsa-miR-1224-5p, hsa-miR-124-3p, hsa-miR-1246, hsa-miR-125a-5p, hsa-miR-125b-1-3p, hsa-miR-125b-2-3p, hsa-miR-125b-5p,
hsa-miR-126-3p, hsa-miR-126-5p, hsa-miR-1260a, hsa-miR-1260b, hsa-miR-127-3p, hsa-miR-1273h-5p, hsa-miR-128-3p, hsa-miR-1285-5p, hsa-miR-129-5p, hsa-miR-1290, hsa-miR-1304-3p, hsa-miR-1307-3p, hsa-miR-1307-5p, hsa-miR-130a-3p, hsa-miR-130b-3p, hsa-miR-130b-5p, hsa-miR-132-3p, hsa-miR-134-5p, hsa-miR-135a-5p, hsa-miR-136-3p, hsa-miR-136-5p, hsa-miR-138-5p, hsa-miR-139-5p, hsa-miR-140-3p, hsa-miR-141-3p,
hsa-miR-142-3p, hsa-miR-142-5p, hsa-miR-143-3p, hsa-miR-144-3p, hsa-miR-144-5p, hsa-miR-1468-5p, hsa-miR-146a-5p, hsa-miR-146b-3p, hsa-miR-146b-5p, hsa-miR-148a-3p, hsa-miR-148a-5p, hsa-miR-148b-3p, hsa-miR-149-5p, hsa-miR-150-5p, hsa-miR-151a-3p, hsa-miR-151a-5p, hsa-miR-152-3p, hsa-miR-155-5p, hsa-miR-15a-5p, hsa-miR-15b-5p, hsa-miR-16-2-3p, hsa-miR-16-5p, hsa-miR-17-5p, hsa-miR-181a-2-3p, hsa-miR-181a-3p,
hsa-miR-181a-5p, hsa-miR-181b-5p, hsa-miR-181c-5p, hsa-miR-181d-5p, hsa-miR-182-5p, hsa-miR-183-5p, hsa-miR-185-5p, hsa-miR-186-5p, hsa-miR-187-3p, hsa-miR-191-5p, hsa-miR-192-5p, hsa-miR-193a-3p, hsa-miR-193a-5p, hsa-miR-193b-3p, hsa-miR-194-5p, hsa-miR-196a-5p, hsa-miR-197-3p, hsa-miR-199a-3p, hsa-miR-199b-3p, hsa-miR-19a-3p, hsa-miR-19b-3p, hsa-miR-200a-3p, hsa-miR-200a-5p, hsa-miR-200b-3p, hsa-miR-200c-3p,
hsa-miR-203a-3p, hsa-miR-204-5p, hsa-miR-205-5p, hsa-miR-20a-5p, hsa-miR-20b-5p, hsa-miR-21-3p, hsa-miR-21-5p, hsa-miR-210-3p, hsa-miR-215-5p, hsa-miR-216b-3p, hsa-miR-218-5p, hsa-miR-219a-2-3p, hsa-miR-219a-5p, hsa-miR-22-3p, hsa-miR-22-5p, hsa-miR-221-3p, hsa-miR-221-5p, hsa-miR-222-3p, hsa-miR-223-3p, hsa-miR-224-5p, hsa-miR-23a-3p, hsa-miR-23b-3p, hsa-miR-24-3p, hsa-miR-25-3p, hsa-miR-26a-2-3p,
hsa-miR-26a-5p, hsa-miR-26b-5p, hsa-miR-27a-3p, hsa-miR-27b-3p, hsa-miR-28-3p, hsa-miR-28-5p, hsa-miR-299-3p, hsa-miR-29a-3p, hsa-miR-29b-3p, hsa-miR-29c-3p, hsa-miR-301a-3p, hsa-miR-301b-3p, hsa-miR-30a-3p, hsa-miR-30a-5p, hsa-miR-30b-5p, hsa-miR-30c-5p, hsa-miR-30d-5p, hsa-miR-30e-3p, hsa-miR-30e-5p, hsa-miR-31-3p, hsa-miR-31-5p, hsa-miR-3168, hsa-miR-32-5p, hsa-miR-320a-3p, hsa-miR-323a-3p,
hsa-miR-326, hsa-miR-328-3p, hsa-miR-329-3p, hsa-miR-330-3p, hsa-miR-335-3p, hsa-miR-335-5p, hsa-miR-339-3p, hsa-miR-339-5p, hsa-miR-33b-5p, hsa-miR-340-5p, hsa-miR-342-3p, hsa-miR-34a-5p, hsa-miR-34c-5p, hsa-miR-361-3p, hsa-miR-361-5p, hsa-miR-3615, hsa-miR-363-3p, hsa-miR-365a-3p, hsa-miR-3665, hsa-miR-374a-5p, hsa-miR-374b-5p, hsa-miR-375-3p, hsa-miR-378a-3p, hsa-miR-378a-5p, hsa-miR-379-5p,
hsa-miR-381-3p, hsa-miR-382-5p, hsa-miR-3960, hsa-miR-409-3p, hsa-miR-410-3p, hsa-miR-411-5p, hsa-miR-421, hsa-miR-423-3p, hsa-miR-423-5p, hsa-miR-424-3p, hsa-miR-424-5p, hsa-miR-425-5p, hsa-miR-429, hsa-miR-431-5p, hsa-miR-432-5p, hsa-miR-433-3p, hsa-miR-4448, hsa-miR-4466, hsa-miR-4516, hsa-miR-451a, hsa-miR-452-5p, hsa-miR-454-3p, hsa-miR-455-5p, hsa-miR-4767, hsa-miR-484,
hsa-miR-486-3p, hsa-miR-486-5p, hsa-miR-487b-3p, hsa-miR-493-5p, hsa-miR-497-5p, hsa-miR-501-3p, hsa-miR-502-3p, hsa-miR-511-3p, hsa-miR-511-5p, hsa-miR-532-5p, hsa-miR-539-3p, hsa-miR-543, hsa-miR-561-5p, hsa-miR-574-3p, hsa-miR-574-5p, hsa-miR-577, hsa-miR-584-5p, hsa-miR-589-5p, hsa-miR-6089, hsa-miR-615-3p, hsa-miR-619-5p, hsa-miR-654-3p, hsa-miR-656-3p, hsa-miR-658, hsa-miR-660-5p,
hsa-miR-6816-5p, hsa-miR-7-5p, hsa-miR-708-3p, hsa-miR-744-5p, hsa-miR-758-3p, hsa-miR-760, hsa-miR-769-5p, hsa-miR-7704, hsa-miR-7706, hsa-miR-873-3p, hsa-miR-874-3p, hsa-miR-877-5p, hsa-miR-885-5p, hsa-miR-887-3p, hsa-miR-889-3p, hsa-miR-891a-5p, hsa-miR-892a, hsa-miR-9-3p, hsa-miR-9-5p, hsa-miR-92a-3p, hsa-miR-92b-3p, hsa-miR-93-5p, hsa-miR-941, hsa-miR-944, hsa-miR-96-5p,
hsa-miR-98-5p, hsa-miR-99a-5p, hsa-miR-99b-5p
